Organism: Mus musculus
Source: miEAA, GO Annotations indirect mature

microRNAs (24):
- mmu-miR-10a-5p
- mmu-miR-10b-5p
- mmu-miR-1195
- mmu-miR-1199-5p
- mmu-miR-181a-5p
- mmu-miR-24-3p
- mmu-miR-298-5p
- mmu-miR-3089-5p
- mmu-miR-339-5p
- mmu-miR-466d-5p
- mmu-miR-466f
- mmu-miR-466h-5p
- mmu-miR-466i-5p
- mmu-miR-466j
- mmu-miR-466k
- mmu-miR-466l-5p
- mmu-miR-466m-5p
- mmu-miR-466n-5p
- mmu-miR-5135
- mmu-miR-669m-5p
- mmu-miR-696
- mmu-miR-706
- mmu-miR-709
- mmu-miR-876-5p

microRNA set: glutamate biosynthetic process (GO:0006537)
